# RNA endonuclease activity (GO:0004521)

Organism: Mus musculus
Source: miEAA, GO Annotations indirect mature

microRNAs (100):
- mmu-let-7b-5p
- mmu-miR-105
- mmu-miR-106a-5p
- mmu-miR-106b-5p
- mmu-miR-1194
- mmu-miR-1197-3p
- mmu-miR-124-5p
- mmu-miR-1264-3p
- mmu-miR-126a-5p
- mmu-miR-129-1-3p
- mmu-miR-129-2-3p
- mmu-miR-129-5p
- mmu-miR-136-5p
- mmu-miR-139-5p
- mmu-miR-150-5p
- mmu-miR-15a-5p
- mmu-miR-17-5p
- mmu-miR-181a-5p
- mmu-miR-1896
- mmu-miR-1933-3p
- mmu-miR-1949
- mmu-miR-1971
- mmu-miR-1981-5p
- mmu-miR-1b-5p
- mmu-miR-20a-5p
- mmu-miR-20b-5p
- mmu-miR-27a-5p
- mmu-miR-291a-3p
- mmu-miR-294-3p
- mmu-miR-295-3p
- mmu-miR-297a-5p
- mmu-miR-297b-3p
- mmu-miR-297b-5p
- mmu-miR-297c-5p
- mmu-miR-298-5p
- mmu-miR-29a-3p
- mmu-miR-29b-3p
- mmu-miR-29c-3p
- mmu-miR-302a-3p
- mmu-miR-302b-3p
- mmu-miR-302d-3p
- mmu-miR-3057-3p
- mmu-miR-3064-5p
- mmu-miR-3071-5p
- mmu-miR-3085-3p
- mmu-miR-3086-3p
- mmu-miR-3095-3p
- mmu-miR-3097-3p
- mmu-miR-30e-5p
- mmu-miR-3110-5p
- mmu-miR-329-3p
- mmu-miR-33-5p
- mmu-miR-331-5p
- mmu-miR-337-3p
- mmu-miR-338-3p
- mmu-miR-344b-3p
- mmu-miR-3471
- mmu-miR-362-3p
- mmu-miR-425-5p
- mmu-miR-434-3p
- mmu-miR-450b-5p
- mmu-miR-465a-5p
- mmu-miR-465b-5p
- mmu-miR-465c-5p
- mmu-miR-466a-3p
- mmu-miR-466b-3p
- mmu-miR-466c-3p
- mmu-miR-466d-3p
- mmu-miR-466e-3p
- mmu-miR-466f-3p
- mmu-miR-466i-3p
- mmu-miR-466l-3p
- mmu-miR-466m-3p
- mmu-miR-466n-3p
- mmu-miR-466o-3p
- mmu-miR-466p-3p
- mmu-miR-466q
- mmu-miR-467g
- mmu-miR-489-3p
- mmu-miR-503-5p
- mmu-miR-5098
- mmu-miR-5101
- mmu-miR-5112
- mmu-miR-5119
- mmu-miR-5125
- mmu-miR-5126
- mmu-miR-5127
- mmu-miR-541-5p
- mmu-miR-542-3p
- mmu-miR-654-3p
- mmu-miR-669b-5p
- mmu-miR-669f-3p
- mmu-miR-669m-3p
- mmu-miR-675-3p
- mmu-miR-717
- mmu-miR-767
- mmu-miR-7b-5p
- mmu-miR-802-5p
- mmu-miR-878-3p
- mmu-miR-93-5p
